# Cytomegalovirus Infections

Organism: Rattus norvegicus
Source: Rat Genome Database disease ontology annotations
Evidence codes: ISO sequence orthology

Infection with CYTOMEGALOVIRUS, characterized by enlarged cells bearing intranuclear inclusions. Infection may be in almost any organ, but the salivary glands are the most common site in children, as are the lungs in adults.

Genes annotated directly (27):
- Ccl21 (C-C motif chemokine ligand 21): ISO PMID:23593305
- Ccl5 (C-C motif chemokine ligand 5): ISO PMID:18513272
- Ripk3 (receptor-interacting serine-threonine kinase 3): severity, ISO PMID:29847649
- Mbl2 (mannose binding lectin 2): ISO PMID:20712489 | severity, ISO PMID:19715891
- Selp (selectin P): ISO PMID:21457388
- Cxcl10 (C-X-C motif chemokine ligand 10): ISO PMID:23593305
- Stat1 (signal transducer and activator of transcription 1): ISO from CTD PMID:16688530
- Il5 (interleukin 5): ISO PMID:22293286
- Nfkbia (NFKB inhibitor alpha): susceptibility, ISO PMID:30431214
- Cd1d1 (CD1d1 molecule): exacerbates, ISO PMID:17379092
- Vcp (valosin-containing protein): ISO from CTD PMID:28494016
- Klrk1 (killer cell lectin like receptor K1): ISO PMID:28760883 | severity, ISO PMID:25861030
- Il1rl1 (interleukin 1 receptor-like 1): ISO PMID:25926677
- Ncr1 (natural cytotoxicity triggering receptor 1): ISO PMID:26371250 | disease progression, ISO PMID:28643847 | susceptibility, ISO PMID:22267813; ISO PMID:29440507
- Pdcd1 (programmed cell death 1): susceptibility, ISO PMID:19581275
- Samhd1 (SAM and HD domain containing deoxynucleoside triphosphate triphosphohydrolase 1): exacerbates, ISO PMID:31548683
- Ace (angiotensin I converting enzyme): ISO PMID:29752343
- Ccl3 (C-C motif chemokine ligand 3): ISO PMID:10353879
- Vwf (von Willebrand factor): ISO PMID:23593305
- Sting1 (stimulator of interferon response cGAMP interactor 1): ISO PMID:31249303
- RT1-M3-1 (RT1 class Ib, locus M3, gene 1): susceptibility, ISO PMID:19624485
- Was (WASP actin nucleation promoting factor): severity, ISO PMID:30981413
- Il27 (interleukin 27): ISO PMID:27926930
- Tnf (tumor necrosis factor): ISO PMID:7815559
- Il17d (interleukin 17D): severity, ISO PMID:30209334
- Stat2 (signal transducer and activator of transcription 2): exacerbates, ISO PMID:29743368
- Mthfr (methylenetetrahydrofolate reductase): ISO PMID:19609317 | ameliorates, ISO PMID:19609317

Further genes annotated to more specific terms (5):
- Il10 (interleukin 10)
- Rag1 (recombination activating 1)
- Ren (renin)
- RT1-CE13 (RT1 class I, locus CE13)
- Tnfrsf1a (TNF receptor superfamily member 1A)

Identifier: DOID:9006262
Synonyms: Cytomegalic Inclusion Disease; Cytomegalic Inclusion Diseases; Cytomegalovirus Infection; Inclusion Disease; Inclusion Diseases; Salivary Gland Virus Disease
Parent terms: is a Herpesviridae Infections
Child terms with annotated genes: cytomegalovirus retinitis (5); human cytomegalovirus infection (1); Alpha/Beta T-Cell Lymphopenia with Gamma/Delta T-Cell Expansion, Severe Cytomegalovirus Infection, and Autoimmunity (1)
